Organism: Homo sapiens
Source: Harmonizome dataset DISEASES Text-mining Gene-Disease Association Evidence Scores
Set type: disease
Association: gene-disease associations from automated text-mining of biomedical literature
Measurement: association by text-mining

Genes (36):
- CLEC2A (C-type lectin domain family 2 member A)
- KRT15 (keratin 15)
- PIP (prolactin induced protein)
- SGTA (small glutamine rich tetratricopeptide repeat co-chaperone alpha)
- LYZ (lysozyme)
- KRT5 (keratin 5)
- CYS1 (cystin 1)
- S100A11 (S100 calcium binding protein A11)
- S100A2 (S100 calcium binding protein A2)
- AZGP1 (alpha-2-glycoprotein 1, zinc-binding)
- DCD (dermcidin)
- UBA52 (ubiquitin A-52 residue ribosomal protein fusion product 1)
- S100A7 (S100 calcium binding protein A7)
- S100A6 (S100 calcium binding protein A6)
- KRT7 (keratin 7)
- PORCN (porcupine O-acyltransferase)
- PLIN1 (perilipin 1)
- S100P (S100 calcium binding protein P)
- MFGE8 (milk fat globule EGF and factor V/VIII domain containing)
- PLIN2 (perilipin 2)
- IFNA21 (interferon alpha 21)
- KRT20 (keratin 20)
- IFNA17 (interferon alpha 17)
- S100A4 (S100 calcium binding protein A4)
- KITLG (KIT ligand)
- S100A8 (S100 calcium binding protein A8)
- IVL (involucrin)
- KRT14 (keratin 14)
- FLNA (filamin A)
- KRT8 (keratin 8)
- HBA1 (hemoglobin subunit alpha 1)
- HBA2 (hemoglobin subunit alpha 2)
- TNC (tenascin C)
- NES (nestin)
- PTCH1 (patched 1)
- CHGA (chromogranin A)

Gene set: syringocystadenoma papilliferum
